Macrophage, Kidney
Homo sapiens, CellMarker 2.0

Cell Ontology: CL:0000235
Papers: How to Find a Resident Kidney Macrophage: the Single-Cell Sequencing Solution. Journal of the American Society of Nephrology : JASN 2019 (PMID 30948628) | Immune Cell Infiltrate in Chronic-Active Antibody-Mediated Rejection. Frontiers in immunology 2020 (PMID 32117198) | Identification and validation of dichotomous immune subtypes based on intratumoral immune cells infiltration in clear cell renal cell carcinoma patients. Journal for immunotherapy of cancer 2020 (PMID 32217761) | Kidney dendritic cells: fundamental biology and functional roles in health and disease. Nature reviews. Nephrology 2020 (PMID 32372062) | Harnessing Expressed Single Nucleotide Variation and Single Cell RNA Sequencing To Define Immune Cell Chimerism in the Rejecting Kidney Transplant. Journal of the American Society of Nephrology : JASN 2020 (PMID 32669324) | Oxidative stress and inflammasome activation in human rhabdomyolysis-induced acute kidney injury. Free radical biology & medicine 2020 (PMID 32942024) | A Novel Inflammatory Dendritic Cell That Is Abundant and Contiguous to T Cells in the Kidneys of Patients With Lupus Nephritis. Frontiers in immunology 2021 (PMID 33659005) | A Partial Picture of the Single-Cell Transcriptomics of Human IgA Nephropathy. Frontiers in immunology 2021 (PMID 33936064)
Tissue: Kidney
Condition: normal

Marker genes (20):
- CD68 (CD68 molecule): experiment (PMID 32117198, 32217761, 32669324, 33659005, 33936064, 35386710); review (PMID 30948628, 32942024)
- MS4A7 (membrane spanning 4-domains A7): review (PMID 34843404)
- FCER1G (Fc epsilon receptor Ig): review (PMID 34843404)
- LYZ (lysozyme): experiment (PMID 33936064, 34687145)
- MRC1 (mannose receptor C-type 1): reported as CD206; experiment (PMID 33659005, 33936064)
- C1QA (complement C1q A chain): experiment (PMID 35213222); review (PMID 34843404)
- APOE (apolipoprotein E): review (PMID 34843404)
- clone KP1: experiment (PMID 32217761)
- AIF1 (allograft inflammatory factor 1): review (PMID 34843404)
- C1QB (complement C1q B chain): review (PMID 34843404)
- ITGAM (integrin subunit alpha M): review (PMID 34843404)
- CTSS (cathepsin S): review (PMID 34843404)
- C1QC (complement C1q C chain): review (PMID 34843404)
- FCGR1A (Fc gamma receptor Ia): experiment (PMID 32669324)
- FCGR3A (Fc gamma receptor IIIa): experiment (PMID 32669324)
- CD163 (CD163 molecule): experiment (PMID 34687145)
- CD52 (CD52 molecule): experiment (PMID 32669324)
- Dako: experiment (PMID 32217761)
- CD14 (CD14 molecule): review (PMID 32372062)
- CD74 (CD74 molecule): review (PMID 34843404)
